Organism: Rattus norvegicus
Source: Rat Genome Database disease ontology annotations
Evidence codes: ISO sequence orthology

Genes annotated directly (1):
- Cilk1 (ciliogenesis associated kinase 1): ISO from OMIM; ISO from ClinVar PMID:25741868

Disease: Cranioectodermal dysplasia 6
An autosomal recessive disorder characterized by dolichocephaly, relative macrocephaly due to external hydrocephalus, dysmorphic facial features, growth retardation, skeletal anomalies, joint laxity, and ectodermal dysplasia. Caused by homozygous mutation in the CILK1 gene on chromosome 6p12.
Identifier: DOID:9009389
Synonyms: CED6
Parent terms: is a cranioectodermal dysplasia
